Negative regulators of pvr signaling pathway (PVR-N)
Drosophila melanogaster, FlyBase signaling pathways

Identifier: FBgg0000974
Parent terms: subgroup of Pvr signaling pathway (PVR-RTK)

Members (7):
gig Tsc1 Ptp61F Ptp4E PRAS40 RasGAP1 Ptp10D
